MLF1
Homo sapiens, Harmonizome dataset Pathway Commons Protein-Protein Interactions

myeloid leukemia factor 1. This gene encodes an oncoprotein which is thought to play a role in the phenotypic determination of hemopoetic cells. Translocations between this gene and nucleophosmin have been associated with myelodysplastic syndrome and acute myeloid leukemia. Multiple transcript variants encoding different isoforms have been found for this gene. [provided by RefSeq, Sep 2010] (NCBI Entrez Gene Database, 4291)

Link: http://www.ncbi.nlm.nih.gov/gene/4291
Set type: interacting protein
Association: protein-protein associations from low-throughput or high-throughput protein-protein interaction data
Measurement: association by data aggregation

Genes (70):
COPS3, DNAJB2, CRAT, AARSD1, SIM2, SETDB1, MAGEA11, BAG1, NUDCD3, MCM7, CALCR, HDAC6, TLR7, TFDP3, GTF2IRD2, RAD51, KLHL38, MCM5, GNB5, NR1H3, DNAJB6, MLF2, GNA15, YWHAE, HUS1B,
UBC, TRIM17, STUB1, GNB2, RAF1, NRBP1, GRIK5, SIRT6, TDRD9, ERBB2, SKP2, BAG3, IRS4, ETF1, PSMD3, RCN2, FKBPL, FBH1, STK11, TET3, GNB1, ZBTB20, REC8, CALU, TUBB1,
PSMD2, ARAF, SMARCD2, ERCC3, NLRP12, EIPR1, BAG2, GRK6, YWHAZ, GET4, USP18, HAX1, ZC3H7B, EIF2AK4, TRIM43, MOS, CLCN2, RCN1, GNAZ, ZBED4
